Gene set: Macrophage stimulating protein MSP signaling
Species: Homo sapiens
Database: Harmonizome dataset WikiPathways Pathways 2024
Link: https://www.wikipathways.org/pathways/WP5353.html
Set type: pathway
Association: protein-pathway associations from curated pathways
Measurement: association by literature curation

Genes (108):
- GSK3B (glycogen synthase kinase 3 beta)
- MAP2K1 (mitogen-activated protein kinase kinase 1)
- TNF (tumor necrosis factor)
- CTNNB1 (catenin beta 1)
- SMAD2 (SMAD family member 2)
- ABL1 (ABL proto-oncogene 1, non-receptor tyrosine kinase)
- SLC2A1 (solute carrier family 2 member 1)
- GAB1 (GRB2 associated binding protein 1)
- CDH2 (cadherin 2)
- CLDN1 (claudin 1)
- IL6 (interleukin 6)
- SMAD3 (SMAD family member 3)
- IBSP (integrin binding sialoprotein)
- MST1 (macrophage stimulating 1)
- RPS6KA5 (ribosomal protein S6 kinase A5)
- JUN (Jun proto-oncogene, AP-1 transcription factor subunit)
- SRC (SRC proto-oncogene, non-receptor tyrosine kinase)
- PDCD4 (programmed cell death 4)
- PRKCB (protein kinase C beta)
- COL4A1 (collagen type IV alpha 1 chain)
- MAP2K2 (mitogen-activated protein kinase kinase 2)
- ZEB2 (zinc finger E-box binding homeobox 2)
- SOCS1 (suppressor of cytokine signaling 1)
- RPS6 (ribosomal protein S6)
- HSPB1 (heat shock protein family B (small) member 1)
- CSF3 (colony stimulating factor 3)
- PTEN (phosphatase and tensin homolog)
- LDHA (lactate dehydrogenase A)
- CPT1A (carnitine palmitoyltransferase 1A)
- MAPK8 (mitogen-activated protein kinase 8)
- PPARGC1A (PPARG coactivator 1 alpha)
- SLPI (secretory leukocyte peptidase inhibitor)
- RPS6KA1 (ribosomal protein S6 kinase A1)
- NDRG1 (N-myc downstream regulated 1)
- ACTA2 (actin alpha 2, smooth muscle)
- PLCG1 (phospholipase C gamma 1)
- PDGFRA (platelet derived growth factor receptor alpha)
- PCNA (proliferating cell nuclear antigen)
- MST1R (macrophage stimulating 1 receptor)
- CCL2 (C-C motif chemokine ligand 2)
- RPS6KB1 (ribosomal protein S6 kinase B1)
- CXCL8 (C-X-C motif chemokine ligand 8)
- KDR (kinase insert domain receptor)
- OCLN (occludin)
- SHC1 (SHC adaptor protein 1)
- SP7 (Sp7 transcription factor)
- CXCL10 (C-X-C motif chemokine ligand 10)
- ITGB1 (integrin subunit beta 1)
- WNT10B (Wnt family member 10B)
- BGLAP (bone gamma-carboxyglutamate protein)
- MTOR (mechanistic target of rapamycin kinase)
- RPS6KA4 (ribosomal protein S6 kinase A4)
- DUSP1 (dual specificity phosphatase 1)
- AKT1 (AKT serine/threonine kinase 1)
- MAPK14 (mitogen-activated protein kinase 14)
- TP53 (tumor protein p53)
- SOCS3 (suppressor of cytokine signaling 3)
- NR4A1 (nuclear receptor subfamily 4 group A member 1)
- SMAD9 (SMAD family member 9)
- CXCL5 (C-X-C motif chemokine ligand 5)
- MAPK3 (mitogen-activated protein kinase 3)
- IFNB1 (interferon beta 1)
- DUSP4 (dual specificity phosphatase 4)
- PARP1 (poly(ADP-ribose) polymerase 1)
- MAPK9 (mitogen-activated protein kinase 9)
- FN1 (fibronectin 1)
- ZEB1 (zinc finger E-box binding homeobox 1)
- CXCL2 (C-X-C motif chemokine ligand 2)
- PTK2 (protein tyrosine kinase 2)
- SIX1 (SIX homeobox 1)
- RPS6KA3 (ribosomal protein S6 kinase A3)
- VIM (vimentin)
- PDGFRB (platelet derived growth factor receptor beta)
- FZD1 (frizzled class receptor 1)
- MAPK1 (mitogen-activated protein kinase 1)
- EGR1 (early growth response 1)
- HK2 (hexokinase 2)
- RELA (RELA proto-oncogene, NF-kB subunit)
- ELK1 (ETS transcription factor ELK1)
- GRB2 (growth factor receptor bound protein 2)
- CLDN5 (claudin 5)
- MMP9 (matrix metallopeptidase 9)
- VEGFA (vascular endothelial growth factor A)
- IL10 (interleukin 10)
- TJP1 (tight junction protein 1)
- DUSP6 (dual specificity phosphatase 6)
- SNAI2 (snail family transcriptional repressor 2)
- PRKAA2 (protein kinase AMP-activated catalytic subunit alpha 2)
- FLT1 (fms related receptor tyrosine kinase 1)
- FGFR1 (fibroblast growth factor receptor 1)
- IGF1R (insulin like growth factor 1 receptor)
- KLK15 (kallikrein related peptidase 15)
- SMAD1 (SMAD family member 1)
- ACACA (acetyl-CoA carboxylase alpha)
- SMAD6 (SMAD family member 6)
- FOS (Fos proto-oncogene, AP-1 transcription factor subunit)
- CSF2 (colony stimulating factor 2)
- PIK3R1 (phosphoinositide-3-kinase regulatory subunit 1)
- RAF1 (Raf-1 proto-oncogene, serine/threonine kinase)
- NR0B2 (nuclear receptor subfamily 0 group B member 2)
- IL1B (interleukin 1 beta)
- PDPK1 (3-phosphoinositide dependent protein kinase 1)
- CDH1 (cadherin 1)
- SMAD5 (SMAD family member 5)
- CXCL1 (C-X-C motif chemokine ligand 1)
- CRKL (CRK like proto-oncogene, adaptor protein)
- NFKB1 (nuclear factor kappa B subunit 1)
- TGFB1 (transforming growth factor beta 1)
